Organism: Homo sapiens
Source: Harmonizome dataset Rummagene Transcription Factor Associations 2026
Set type: transcription factor
Association: gene-transcription factor associations from automated text-mining of biomedical literature
Measurement: association by text-mining

Genes (44):
ANKRD49, BST2, C1GALT1, CALM1, CLEC2D, CLIC4, DNAAF1, DNASE1L1, FAM169A, FCF1, FITM2, FLRT1, GCNA, GLT8D2, IFNAR1, ITPRIPL1, KLHL25, LRRC61, MTMR11, NCOA4, NEK3, NOL11, OSBPL2, PFKM, PKP2,
PREB, PRIM1, QTGAL, RAB7A, RINT1, SLC25A15, SSTR2, STARD9, STX1A, SYAP1, SYNE1, SYT17, TAPBPL, TIMM23B, TPRG1L, UBOX5, WBP2, ZNF347, ZNF613

Set: PMC11462941-CAS-115-2947-s001.pdf-239-THAP4_THAP4
Study: PMC11462941
